# GOBP_NEGATIVE_REGULATION_OF_INTERLEUKIN_1_MEDIATED_SIGNALING_PATHWAY

Organism: Mus musculus
Source: MSigDB 2026.2.Mm, GO biological process

negative regulation of interleukin-1-mediated signaling pathway

Members (6):
Il1r2, Il1rn, Il6, Otud4, Sigirr, Tax1bp1

Exact source: GO:2000660
